Organism: Homo sapiens
Source: Harmonizome dataset Pathway Commons Protein-Protein Interactions
Set type: interacting protein
Association: protein-protein associations from low-throughput or high-throughput protein-protein interaction data
Measurement: association by data aggregation

Genes (5):
- FUT1 (fucosyltransferase 1 (H blood group))
- ST6GAL1 (ST6 beta-galactoside alpha-2,6-sialyltransferase 1)
- LTF (lactotransferrin)
- HSP90B1 (heat shock protein 90 beta family member 1)
- BPGM (bisphosphoglycerate mutase)

Set: CEL
carboxyl ester lipase. The protein encoded by this gene is a glycoprotein secreted from the pancreas into the digestive tract and from the lactating mammary gland into human milk. The physiological role of this protein is in cholesterol and lipid-soluble vitamin ester hydrolysis and absorption. This encoded protein promotes large chylomicron production in the intestine. Also its presence in plasma suggests its interactions with cholesterol and oxidized lipoproteins to modulate the progression of atherosclerosis. In pancreatic tumoral cells, this encoded protein is thought to be sequestrated within the Golgi compartment and is probably not secreted. This gene contains a variable number of tandem repeat (VNTR) polymorphism in the coding region that may influence the function of the encoded protein. [provided by RefSeq, Jul 2008] (NCBI Entrez Gene Database, 1056)
Link: http://www.ncbi.nlm.nih.gov/gene/1056
